CSRNP1 (cysteine and serine rich nuclear protein 1)
Homo sapiens, ChEA3 tissue library, hematopoietic

Content: genes co-expressed with the factor in samples of this tissue

Co-expressed genes (300):
PPP1R15A, JUNB, ZC3H12A, PIM3, MIDN, FBRS, JUND, MCL1, IER2, KLF6, PER1, JUN, TNFAIP3, H1-10, FOSL2, ZFP36, FOSB, CCNL1, MEF2D, PTGER4, PLEKHM2, FMNL1, KLF2, PNPLA2, NFKBIA,
CH507-42P11.8, DUSP1, MYO15B, UBC, UBALD1, MAPK8IP3, IFFO2, BRD2, TRIB1, ATF3, ARHGAP4, AKIRIN2, ARL8A, KLF13, BTG1, UBALD2, GADD45B, IRS2, CBX4, MAPKAPK2, SUN2, CLASRP, SF1, CIC, LRCH4,
LIMD2, GNA15, CHPF2, ANAPC2, RALGDS, HLA-B, RGCC, EFHD2, PREX1, MYADM, PFKFB3, PLK3, STX11, GRK2, RELT, CHMP4B, REXO1, PTP4A1, RP11-958N24.1, HDAC10, ELF4, ATXN1L, RASGRP2, BTG2, PKD1P1,
RP11-1212A22.1, PPP1R15B, KDM2A, RELA, PELI1, ARHGEF1, BCL3, ARHGAP33, RIN3, PHF1, SBNO2, NPEPL1, MBD6, ADGRE5, DCAF15, AC093162.5, ANXA1, TSC22D3, SERTAD2, USF2, HNRNPL, VIM, INPPL1, RNF166, RNF19B,
MAP7D1, NFKBIZ, LENG8, ADAM8, EIF1, SPATA2L, MXD4, CXCL8, AKAP17A, LTB4R2, CICP14, RAB5C, PARP10, MAFK, GABARAPL1, HLA-A, ARHGAP45, PPAN-P2RY11, SPI1, TMEM259, RARA, ZNF316, RTP5, ZYX, CLCN7,
RHOB, FURIN, CSNK1D, ETS2, ARID5A, GAL3ST2, HLA-C, PBX2, KLF16, NOP53, GMIP, FZR1, RP11-488L18.4, ZNF598, ARRB2, ATXN7L3, OTUD1, MID1IP1, TAMALIN, LAPTM5, GAS7, SOCS3, CCDC88B, FOS, TGOLN2,
TRA2B, NBEAL2, PBXIP1, PPP1R18, KDM6B, LMF2, EHD1, TEPSIN, DDX3X, RPL23AP42, ACAP3, CYBA, SLC75A1, NEU4, BHLHE40, CYTH1, RP5-966M1.6, PPP1R12C, BCL6, KLHL15, AHR, ASTL, MYO9B, SGK1, GTPBP1,
RALY, ITPRID2, GNA13, TRAF4, ATF4, ACADVL, TPT1, DENND3, CSNK1G2, ABHD17A, SRSF5, DDX39B, H3-3B, VSIR, DLG4, WDR45B, KLF4, DLST, SRRM2, PLEKHO2, TBC1D9B, PRR7, SH3BP1, RP1-229K20.5, ACTR1B,
TREM1, STIMATE-MUSTN1, KDM5C, RAB35, AC104650.1, TP53I13, MLLT6, TSC22D4, DGKZ, UBAP1, RASAL3, NFIL3, SSH3, TNK2, RP3-431A14.4, WAS, ITPRIP, GRK6, ZNF628, OS9, THEMIS2, CSF3R, MAN2B1, PITPNM1, GRINA,
NR4A1, CDKN1B, TLE5, LMNA, PPTC7, HLX, ARHGDIA, CARD19, SLC6A6, TCIRG1, TYK2, CCDC188, METRNL, IER5, MKNK2, ZFAND5, FRAT1, PLXNB2, EIF4H, TLR2, MEGF6, NCOR2, DUSP8, RP11-12A2.1, ATG16L2,
MYO18A, MYO1F, PLXND1, RPL26, ULK1, RNF44, TCF3P1, CRY2, MIB2, ITM2B, TP53INP2, WASH5P, UBQLN1, SBF1, CHMP4BP1, RAPGEF1, STAC3, MEX3C, PLCB2, GNAI2, KMT2D, NDOR1, EHBP1L1, AKIRIN1, CRTC2,
G0S2, AKT1, MARK2, KCNQ1, IMPDH1, ZC3H3, ITGB2, PRR14, OSBPL5, MAN2C1, RPS24, KCNAB2, CIRBP, KIFC2, ZDHHC8, PKD1P5, ATXN2L, DNAJB2, MYO1G, ZNF219, PRAM1, CFD, TUBGCP6, PTK2B, PKN1
